fluoride resistant
Caenorhabditis elegans, WormBase phenotype annotations

Animals fail to respond to the concentration of fluoride ions that elicits a response in control animals. Alternatively, animals require increased concentration or longer exposure to fluoride ions to elicit the response compared to control animals.

Identifier: WBPhenotype:0001855
Parent terms: is a chemical resistant

Genes whose perturbation gives this phenotype (3):
- flr-1 (amiloride-sensitive sodium channel family protein): (allele) WB:WBVar00242487; (allele) WB:WBVar00274923
- flr-3: (allele) WB:WBVar00274931
- flr-4 (Serine/threonine-protein kinase flr-4): (allele) WB:WBVar00242520; (allele) WB:WBVar00274925
